Organism: Mus musculus
Source: Mouse Genome Informatics, Mammalian Phenotype annotations of single-gene genotypes

Genes whose perturbation gives this phenotype (11):
- Bmper (BMP-binding endothelial regulator): Bmper<tm2Ysas>/Bmper<tm2Ysas> PMID:17035289
- Ccd (cleidocranial dysplasia): Ccd/Ccd<+> PMID:8270769
- Dlx5 (distal-less homeobox 5): Dlx5<tm1Jlr>/Dlx5<tm1Jlr> PMID:10433912; Dlx5/Dlx6<tm1Levi>/Dlx5/Dlx6<tm1Levi> PMID:12434331
- Dlx6 (distal-less homeobox 6): Dlx5/Dlx6<tm1Levi>/Dlx5/Dlx6<tm1Levi> PMID:12434331
- Ece1 (endothelin converting enzyme 1): Ece1<tm1Reh>/Ece1<tm1Reh> PMID:9449665
- Ednra (endothelin receptor type A): Ednra<tm6(Edn1)Hku>/Ednra<+> PMID:19017795; Ednra<tm7(Hand2)Hku>/Ednra<+> PMID:19017795
- Foxi3 (forkhead box I3): Foxi3<tm1.2Akg>/Foxi3<tm1.2Akg> PMID:24650709
- Gas1 (growth arrest specific 1): Gas1<tm1Fan>/Gas1<tm1Fan> PMID:17525797
- Hoxa2 (homeobox A2): Hoxa2<tm1Ipc>/Hoxa2<tm1Ipc> PMID:7903601; Hoxa2<tm1Grid>/Hoxa2<tm1Grid> PMID:11578867; Hoxa2<tm1(tetO)Mllo>/Hoxa2<tm1(tetO)Mllo> PMID:11578867; 1 more
- Rara (retinoic acid receptor, alpha): Rara<tm1Ipc>/Rara<tm1Ipc> PMID:9240560
- Rspo2 (R-spondin 2): Rspo2<tm1Suda>/Rspo2<tm1Suda> PMID:19233133

Further genes annotated to more specific terms (12):
Foxc2, Pou3f3, Mn1, Fgfr1, Scube1, Prrx1, Six1, Far, Chrd, Hmx1, Alx1, Twist1

Phenotype: abnormal temporal bone squamous part morphology
any structural anomaly of the anterosuperior portion of the temporal bone that is thin, scale-like, and translucent and forms part of the lateral wall of the cranial vault
Identifier: MP:0004423
Synonyms: abnormal os squamosum morphology; abnormal pars squamosa (os temporale) morphology; abnormal pars squamosa ossis temporalis morphology; abnormal squamosal bone morphology; abnormal squamous bone morphology; abnormal squamous temporal bone morphology
Parent terms: is a abnormal temporal bone morphology
Child terms with annotated genes: absent temporal bone squamous part (6); abnormal retrotympanic process morphology (5); small temporal bone squamous part (6)
